Organism: Homo sapiens
Source: Enrichr library Rare Diseases AutoRIF ARCHS4 Predictions
Set type: genes associated with a disease
Resource: https://amp.pharm.mssm.edu/geneshot/

Genes (200):
DNAH6, LRRIQ1, SPATA18, CFAP53, CIMAP3, LRRC46, FHAD1, TTC29, IFT22, CUZD1, STK33, ROPN1L, CCDC190, DNAH11, RBPJL, CIBAR2, ARMC3, CHD7, IFT81, CFAP70, AK7, IFT172, SPA17, PGM5P2, CTRB1,
CTRL, C1orf87, ZBTB8B, RSPH10B, CHST6, VWA3B, SPAG8, SPAG17, CD164L2, CEP126, CFAP263, APOBEC4, C6orf118, AQP12B, CFAP276, ANKRD66, DRC3, CFAP74, FOXJ1, EFCAB12, REG1CP, CPA1, FAM227A, RSPH4A, MYCBPAP,
GAS2L2, ODAD1, ZNF793, TMEM231, DNAAF1, GP2, MORN2, CFAP43, ECT2L, CPA2, SNTN, DNALI1, REG3G, TRIM73, CCDC146, CATSPERD, ODF2L, STOML3, PLA2G1B, CFAP44, FAM81B, TPPP3, DYNLT1, CFAP65, PPIL6,
CFAP144, TEKT1, C2orf81, MDH1B, CELA3B, CFAP52, RP11-331F4.4, CELA3A, DNAH3, CYP2F1, LDLRAD1, HOATZ, SAXO2, RSPH1, TTC21A, DNAL1, CCDC30, CCDC60, DYNLRB2, DRC10, FANK1, AGBL2, CCDC33, DNAH10, CFAP45,
DNAI2, NPHP1, TCF23, DNAAF3, FAM216B, ZBBX, DRC8, MORN3, CETN2, IGHVII-30-43, CFAP141, UBXN10, EFCAB10, TSPAN19, KLK1, EFHB, DCDC2B, LRRC71, DNAH9, IFT38, HYDIN, SPAG16, EFHC1, CR392000.1, KIAA2012,
CFAP69, IQUB, ZNF273, DNAI1, FYB2, CFAP157, CCDC27, TCTN2, MARCHF10, EFCAB6, MORN5, CAPS, CELA2A, CIMIP1, SYCN, DYNLT2B, CFAP100, ODAD2, KIF19, CTRC, CFAP46, CC2D2A, CDHR3, DYNC2I1, DCDC1,
RP11-467J12.4, ZNF440, CFAP90, NSUN7, RABL2A, DNAH7, DRC12, NWD1, CDHR4, TUBA4B, ZMYND10, AMY2A, CFAP57, LRTOMT, CNGA4, CFAP221, CCDC40, DNAH12, XPNPEP3, CLXN, TMEM67, DRC9, SPATA17, RAB36, CFAP91,
INTU, RFX3, WDR38, RFX2, SPAG6, CFAP206, DNAH2, SPEF2, LRRC10B, CFAP126, TCTN1, PNLIPRP1, C11orf16, PIERCE1, CABCOCO1, CCDC17, DRC1, PRSS3P2, SPEF1, PRSS1, CAPSL, TTLL9, TOGARAM2, LRRC23, TEKT2

Set: Orofaciodigital syndrome 12
